GO term: positive regulation of microtubule nucleation
Species: Drosophila melanogaster
Database: Gene Ontology annotations
Description: Any process that increases the rate, frequency or extent of microtubule nucleation. Microtubule nucleation is the 'de novo' formation of a microtubule, in which tubulin heterodimers form metastable oligomeric aggregates, some of which go on to support formation of a complete microtubule. Microtubule nucleation usually occurs from a specific site within a cell.
Identifier: GO:0090063
Parent terms: is a regulation of microtubule nucleation; is a positive regulation of microtubule polymerization
Regulates: positively regulates microtubule nucleation
Aspect: biological process
Evidence codes: IDA direct assay; IMP mutant phenotype

Genes annotated directly (2):
- mv (mauve): involved in, IMP PMID:33725482
- msps (mini spindles): involved in, IDA PMID:17889670
